# CYR61

Organism: Homo sapiens
Source: miEAA, NPInter mature

microRNAs (8):
- hsa-miR-10b-3p
- hsa-miR-1236-3p
- hsa-miR-130b-3p
- hsa-miR-4287
- hsa-miR-544a
- hsa-miR-623
- hsa-miR-629-3p
- hsa-miR-874-3p
